Organism: Homo sapiens
Source: ChEA3 tissue library, innate immunity
Content: genes co-expressed with the factor in samples of this tissue

Co-expressed genes (300):
ZNF354C, SCAMP1, SEPTIN7, DHX40, FNBP1L, CEP290, TTC3, MYEF2, MAP2, CLCN3, ABI2, GRIA3, ADGRB3, KIF5C, PNMA2, CASD1, MAP1B, PPP1R9A, KIF3A, MATR3, MYH10, RUFY3, ANK2, FBXO11, CCDC102B,
CTNND2, TMEM178B, ZNF606, ANKRD50, EGLN1, ASXL3, MPDZ, SPTBN1, MAPK10, CNTN4, TCAF1, MAP6, PEG3, KIAA1549, SPAST, TMEFF1, SPIN1, RSBN1, PFN2, KRAS, CXADR, GRIA4, KIF21A, WNK3, USP22,
PPFIA2, HTATSF1, RUNX1T1, NBEA, TRIM2, SEMA6A, AKT3, STOX2, RP11-382A20.3, RP3-403A15.5, SLC30A9, DCX, CASK, CSRNP3, PCNX4, ADGRL3, MAGI3, DYNC1LI2, ARHGAP21, ACBD5, PARD3B, SCN3A, RCN2, FZD3, NLGN4X,
KIF1B, CHL1, RAB3C, ATAD1, DZIP1, NMNAT2, DCLK1, SOX11, GPM6B, QKI, APP, LRRC4C, AFDN, DACH1, SCRN1, ROBO2, PGAP1, CDH2, DENND2A, NOS1AP, FAT3, NCBP2, THSD7A, CBX1, MAGI1,
PTPN11, CACNA2D1, GAB1, KIAA1549L, GRIA1, GPRASP1, ADGRL2, ZIC1, KIAA0408, MSL1, SGCB, PTPRD, SLC35F1, POU3F4, ENAH, ZFHX4, POU3F2, ZMYND11, MBOAT2, FER, B3GALNT1, ARL10, GOLGA2P10, ROBO1, RBFOX2,
GPR161, HLTF, MAP9, PCDHB10, TENM3, USP47, ZNF608, ERBB4, DLG2, PAK3, PAM, PTPN21, ELAVL2, CLVS2, SOX9, CNTN1, MEGF10, ZIC4, EBF2, PCDHA6, KIF5A, MARK1, TJP1, RFX3, DAB1,
SMARCA1, PCDHGB7, CPLX2, TMEM47, WASF3, GRIN2B, HMGN1, DPP10, MMP16, NFIA, CFDP1, SMARCC2, DCLK2, RCN1, SERTAD4, FIGN, LIFR, NRCAM, PCDHB2, MTURN, ST8SIA1, EPB41L4B, PPP1R3C, KIFAP3, FLRT3,
PAX3, NOL4, AKAP6, ZIC3, NDFIP1, NINL, DDAH1, TENM2, CADPS, BCL11B, COL4A5, SOX1, NPAS3, NUDT3, ARK2C, SLC8A3, TUBB2B, NEO1, PDE3A, NEUROD6, LRP2, FAM171A1, PCDH7, YES1, TRIM9,
ZNF711, WNT3, NAPB, SDK1, GSK3B, MCC, ADCY1, NOVA1, LNPK, TSPAN5, NAP1L1, ZNF536, PAFAH1B1, VANGL2, ZC3H13, CASTOR3P, ST8SIA2, MN1, POU3F3, NAP1L3, NRXN1, SYT1, TMCC1, NES, KLC1,
SYT11, PTPRG, ARMCX3, FAM171B, PDZRN3, ATRX, DCC, LRRC7, DPYSL3, NOVA2, FEZ1, CD24, DZIP3, FIBIN, JAM2, GNG2, NAP1L2, AP2B1, CDC42BPA, GRIA2, HSDL1, RFX4, AMER2, PGAP4, PRKCI,
PREX2, UNC5D, PABPC5, CAMK4, CRB2, IL17RD, ZNF334, SCN2A, ZFYVE9, PIP4K2B, FGF11, AGAP1, PCYT1B, NADK2, IRX2, FSTL5, MID1, BOD1L1, NSD3, SCHIP1, PTPRZ1, TMEFF2, DLG5, MYT1L, TMEM132C,
WNT7A, GOLGA6L9, KCTD3, OGA, TMOD2, TMEM14A, ENOX1, LRCH2, GRID2, LSM14A, PCDHGB6, MORN4, NTRK2, TMEM35A, ELMOD1, FRRS1L, MARCHF6, EML5, PAK5, SORBS1, KATNAL1, KALRN, IGDCC4, EFNB2, SCN3B

Transcription factor: ZNF181 (zinc finger protein 181)
